Organism: Drosophila melanogaster
Source: Alliance of Genome Resources curated wild-type expression

Genes expressed here (2):
- ap (apterous): (embryonic stage, in situ reporter) PMID:1524829
- mtSSB (mitochondrial single stranded DNA-binding protein): (larval stage, protein expression) PMID:1460464

Structure: muscle cell of abdominal 2 ventral acute muscle 3
Any muscle cell (FBbt:00005074) that is part of some abdominal 2 ventral acute muscle 3 (FBbt:00058510).
Identifier: FBbt:00000691
Synonyms: A2 VA3 cell
Parent terms: is a muscle cell of ventral acute muscle 3; is a abdominal 2 ventral acute muscle cell; part of abdominal 2 ventral acute muscle 3
